Organism: Rattus norvegicus
Source: Gene Ontology annotations
Aspect: biological process
Evidence codes: IBA biological aspect of ancestor; IEA electronic annotation; ISO sequence orthology; ISS sequence or structural similarity

Genes annotated directly (2):
- Tut1 (terminal uridylyl transferase 1, U6 snRNA-specific): involved in, ISS; IEA; ISO
- Usb1 (U6 snRNA biogenesis phosphodiesterase 1): involved in, IEA; ISS; IBA; ISO

GO term: U6 snRNA 3'-end processing
Any process involved in forming the mature 3' end of a U6 snRNA molecule.
Identifier: GO:0034477
Synonyms: U6 snRNA 3' end processing
Parent terms: is a snRNA 3'-end processing
